Organism: Caenorhabditis elegans
Source: WormEnrichr library GO Biological Process GeneRIF
Set type: genes linked to the term through PubMed papers that mention both

Genes (66):
bec-1 cav-1 cdc-48.1 cdc-48.2 ced-1 ced-9 cpx-1 cup-5 dab-1 dhc-3 dpy-23 dyn-1 eat-3 eff-1 egl-1 fer-1 fzo-1 gana-1 haf-4 haf-9 ida-1 itsn-1 lem-2 lst-4 mca-3
misc-1 moma-1 nhx-2 par-5 pat-3 pbo-1 rab-10 rab-11.1 rab-5 rab-6.1 rab-7 rabx-5 ral-1 rme-6 rnf-121 sar-1 sec-10 sec-22 sep-1 sid-5 snx-1 sorf-1 sorf-2 spe-38 spe-41
srp-2 sun-1 syd-2 syx-3 tbc-2 tom-1 unc-10 unc-116 unc-13 unc-18 unc-31 unc-64 unc-83 unc-84 vps-33.1 vps-33.2

Gene list: organelle membrane fusion (GO:0090174)
